ANAPC16 (Homo sapiens): relations recorded in curated interaction databases

ANAPC16 interacts with AHR (BioGRID) [PMID 33961781]; ANAPC1 (IntAct/DIP/BioGRID) [PMID 20360068, 25043029, 26083744, 26344197, 27120157, 27509861 and 2 more]; ANAPC10 (IntAct/DIP/BioGRID) [PMID 20360068, 25043029, 26083744, 27120157, 27509861, 33961781 and 1 more]; ANAPC11 (IntAct/DIP) [PMID 25043029, 26083744, 27120157, 27509861]; ANAPC13 (IntAct/DIP/BioGRID) [PMID 20360068, 25043029, 26083744, 27120157, 27509861, 28514442 and 2 more]; ANAPC15 (IntAct/DIP/BioGRID) [PMID 25043029, 26083744, 26496610, 27120157, 27509861, 33961781]; ANAPC2 (IntAct/DIP/BioGRID) [PMID 20360068, 25043029, 26083744, 27120157, 27509861, 33961781 and 1 more]; ANAPC4 (IntAct/DIP/BioGRID) [PMID 20360068, 23078409, 25043029, 25490258, 26083744, 26344197 and 5 more]; ANAPC5 (IntAct/DIP/BioGRID) [PMID 20360068, 25043029, 26083744, 26344197, 27120157, 27509861 and 2 more]; ANAPC7 (IntAct/DIP/BioGRID) [PMID 20360068, 25043029, 25490258, 26083744, 26344197, 27120157 and 3 more]; ARHGAP18 (BioGRID) [PMID 33961781]; BRCA1 (BioGRID) [PMID 34591612]; BRD3 (BioGRID) [PMID 30554943]; BTF3L4 (BioGRID) [PMID 33961781]; BUB1B (IntAct/BioGRID) [PMID 20360068, 27509861, 32707033, 35271311]; BUB3 (BioGRID) [PMID 26186194, 33961781]; C16orf87 (IntAct/BioGRID) [PMID 28514442, 33961781]; CCDC43 (BioGRID) [PMID 33961781]; CCT7 (BioGRID) [PMID 35271311]; CDC16 (IntAct/DIP/BioGRID) [PMID 20360068, 25043029, 26083744, 26496610, 27120157, 27509861 and 3 more]; CDC20 (IntAct/DIP/BioGRID) [PMID 20360068, 23443559, 25306918, 26811472, 27120157, 27509861 and 3 more]; CDC23 (IntAct/DIP/BioGRID) [PMID 20360068, 25043029, 26083744, 26344197, 26496610, 27120157 and 3 more]; CDC26 (IntAct/DIP/BioGRID) [PMID 20360068, 25043029, 26083744, 26344197, 27120157, 27509861 and 2 more]; CDC27 (IntAct/DIP/BioGRID) [PMID 20360068, 21043528, 22193957, 25043029, 25490258, 26083744 and 7 more]; CFAP97 (IntAct/BioGRID) [PMID 26496610].
ANAPC16 interacts with CMAS (BioGRID) [PMID 33961781]; DOK4 (BioGRID) [PMID 33961781]; DYRK1A (BioGRID) [PMID 31024071]; ELAVL1 (BioGRID) [PMID 19322201]; ESR2 (BioGRID) [PMID 29509190]; FBXO5 (IntAct/DIP/BioGRID) [PMID 26083744, 33961781, 35271311]; FYN (BioGRID) [PMID 33961781]; FZR1 (IntAct/DIP/BioGRID) [PMID 25043029, 26083744, 33306668, 33961781, 35271311]; GRAP2 (IntAct/BioGRID) [PMID 26186194, 28514442, 33961781]; H3C1 (IntAct/BioGRID) [PMID 29568061]; H3C10 (IntAct/BioGRID) [PMID 29568061]; H3C11 (IntAct/BioGRID) [PMID 29568061]; H3C12 (IntAct/BioGRID) [PMID 29568061]; H3C2 (IntAct/BioGRID) [PMID 29568061]; H3C3 (IntAct/BioGRID) [PMID 29568061]; H3C4 (IntAct/BioGRID) [PMID 29568061]; H3C6 (IntAct/BioGRID) [PMID 29568061]; H3C7 (IntAct/BioGRID) [PMID 29568061]; H3C8 (IntAct/BioGRID) [PMID 29568061]; H4C1 (BioGRID) [PMID 30804502]; H4C11 (BioGRID) [PMID 30804502]; H4C12 (BioGRID) [PMID 30804502]; H4C13 (BioGRID) [PMID 30804502]; H4C14 (BioGRID) [PMID 30804502]; H4C15 (BioGRID) [PMID 30804502].
ANAPC16 interacts with H4C16 (BioGRID) [PMID 30804502]; H4C2 (BioGRID) [PMID 30804502]; H4C3 (BioGRID) [PMID 30804502]; H4C4 (BioGRID) [PMID 30804502]; H4C5 (BioGRID) [PMID 30804502]; H4C6 (BioGRID) [PMID 30804502]; H4C8 (BioGRID) [PMID 30804502]; H4C9 (BioGRID) [PMID 30804502]; HLTF (BioGRID) [PMID 33961781]; HSF2BP (IntAct/BioGRID) [PMID 32296183]; KIF2B (IntAct/BioGRID) [PMID 28514442, 33961781]; MAD2L1 (IntAct/BioGRID) [PMID 27509861, 33961781]; MAGIX (IntAct/BioGRID) [PMID 26186194, 28514442, 33961781]; MANF (BioGRID) [PMID 33961781]; MDC1 (BioGRID) [PMID 22990118]; MED17 (BioGRID) [PMID 33961781]; METTL15 (BioGRID) [PMID 33961781]; MILR1 (BioGRID) [PMID 33961781]; NEK2 (BioGRID) [PMID 35271311, 36736316]; NME2P1 (BioGRID) [PMID 33961781]; PENK (BioGRID) [PMID 26186194, 33961781]; PLCB3 (BioGRID) [PMID 33961781]; POU2F3 (BioGRID) [PMID 33961781]; PUS7 (BioGRID) [PMID 33961781]; PYCR1 (BioGRID) [PMID 35271311].
ANAPC16 interacts with PYCR2 (BioGRID) [PMID 35271311]; RBBP6 (BioGRID/HPRD) [PMID 18851979]; RECQL4 (BioGRID) [PMID 29229926]; ROCK1 (BioGRID) [PMID 33961781]; SNX9 (BioGRID) [PMID 35271311]; SPSB4 (BioGRID) [PMID 33961781]; STK25 (BioGRID) [PMID 33961781]; TP53BP1 (BioGRID) [PMID 22990118]; TTLL1 (BioGRID) [PMID 26186194, 33961781]; USP37 (BioGRID) [PMID 26299517]; ZBTB2 (BioGRID) [PMID 33961781].
ANAPC16 is in a complex with ANAPC1 (IntAct) [PMID 9695848, 14681455, 15678131, 16364912, 16896351]; ANAPC10 (IntAct) [PMID 9695848, 14681455, 15678131, 16364912, 16896351]; ANAPC11 (IntAct) [PMID 9695848, 14681455, 15678131, 16364912, 16896351]; ANAPC13 (IntAct) [PMID 9695848, 14681455, 15678131, 16364912, 16896351]; ANAPC15 (IntAct) [PMID 9695848, 14681455, 15678131, 16364912, 16896351]; ANAPC2 (IntAct) [PMID 9695848, 14681455, 15678131, 16364912, 16896351]; ANAPC4 (IntAct) [PMID 9695848, 14681455, 15678131, 16364912, 16896351]; ANAPC5 (IntAct) [PMID 9695848, 14681455, 15678131, 16364912, 16896351]; ANAPC7 (IntAct) [PMID 9695848, 14681455, 15678131, 16364912, 16896351]; CDC16 (IntAct) [PMID 9695848, 14681455, 15678131, 16364912, 16896351]; CDC23 (IntAct) [PMID 9695848, 14681455, 15678131, 16364912, 16896351]; CDC26 (IntAct) [PMID 9695848, 14681455, 15678131, 16364912, 16896351]; CDC27 (IntAct) [PMID 9695848, 14681455, 15678131, 16364912, 16896351].